FOSL1 (FOS like 1, AP-1 transcription factor subunit)
Homo sapiens, ChEA3 tissue library, hematopoietic

Content: genes co-expressed with the factor in samples of this tissue

Co-expressed genes (300):
FOSL1P1, SCN2A, RP5-925F19.1, NKX3-1, FGF7P2, ABHD17AP8, RP11-822E23.5, AC073135.4, LINC02572, NMNAT1P3, SNRPCP17, MTCO1P43, RP11-358N4.3, OR7A3P, GLUD1P4, OR6Q1, RP11-312J18.7, HNF4A, TLR12P, GS1-541M1.2, RP11-12D5.2, OTOGL, SMCP, RP11-790I12.3, ZNHIT1P1,
ENPP7P1, KRTAP4-11, CEACAMP8, ITGA3, FAM201B, GGTA1P, NIP7P3, ADGRF4, SEMA3F, EPHA2, RP11-241F15.5, RP11-1281K21.9, RP1-85D24.1, FHOD3, RP11-159K7.1, RP5-849L7.1, HLA-F, VN1R69P, ZBTB45P2, CEP170B, COL7A1, CIMAP1D, EGFR, RP1-85D24.2, SAA1,
KRT7, NEFMP1, KRT17, ZNF735, BCL9L, RP11-720N19.1, LAMB3, KRT6A, KRT5, KRT14, SFN, LAMC2, KRT6B, PKP1, AP000889.2, ITGB4, LAMA3, KRT18P47, SERINC2, PTHLH, S100A14, PERP, MET, GJB3, SNAI2,
SERPINB5, TNS4, RP1-85D24.3, KRT19, NLRP3P1, LCE3D, OR5AK2, ALDH1A3, SAA2-SAA4, ANKRD26P2, TERT, FAT4, S100A2, FGFBP1, DMRTA2, SERPINB3, TAAR2, TRIM29, UCN2, GAPDHP37, IL1A, RSPO4, ITGB6, CNOT12, COL17A1,
SLC8A2, PERM1, C1orf116, AC234582.1, RP11-73E6.2, CLDN1, ERRFI1, APCDD1L, WWC1, RP11-88L20.1, PTCHD4, ZNF829, MTATP6P19, TFAP2A, SH2D5, SRIP3, CKMT1A, HRCT1, FAT2, DSP, SH3PXD2B, DKK3, SDC4, IRX2-DT, CKMT1B,
CBLC, ZKSCAN5, STX1A, NIBAN2, ASB7, SOX9, FOXC2, SPRR1B, AC018865.5, TGFBI, TNFRSF12A, CTC-412M14.6, STC2, S100A7, CAV1, LOXL1, MT2A, ARL13B, FGFR3P5, RAB25, DRAM2, MMP14, MRGPRX1, AHNAK2, COL16A1,
C1QL1, AGRN, TPBG, KLF5, ANXA8L1, DPYSL3, NME5, SHC1, BNC1, OR4A41P, SBSN, COL6A2, LAMB1, HTRA1, ANXA8, PLEKHN1, FOXQ1, CH507-42P11.2, COL6A3, TACSTD2, USP44, PLEC, CD151, GRB7, FN1,
ADRA1B, GPR39, CDH3, SRIP2, ITPR3, NAGS, PTPRU, PMEPA1, L3HYPDH, ECE1, PLCH2, MMP2, OSMR, KRT6C, PON2, MXRA8, AADACL4, TRBV6-9, F3, PPL, IRX2, DCBLD2, SIX2, AMOTL2, PRRX2,
APOOP1, ITGA6, CHPF, FKBP10, SACK1H, TENT5B, NKX2-8, SEPTIN10, CA12, SPSB1, PDLIM4, TMEM158, SPEG, ITGA2, ABLIM3, RHOD, PCBP4, GJB2, NIPAL4, PCOLCE, PHLDA1, NT5E, GJB5, OVOL1, MRGPRF,
CAVIN3, COL13A1, LAMC1, TRNP1, DKK4, TWIST2, FAM20C, ENSAP1, EPAS1, VN2R9P, PPP1R2B, ARHGEF34P, CTD-2345H1.1, IRS1, MST1R, VEGFA, SOX15, FJX1, CDS1, OR55B1P, FZD8, TGFA, GAS6, GLIS2, ATN1,
RP11-752G15.4, ITGB5, SRGAP1, VASN, WLS, C5orf15, DNAH17, NKAIN1P1, MUSK, TPM2, COL6A1, SCNN1A, RIN1, LTBP3, RP11-143E21.1, IGFL1, IRF6, COX6CP6, IFI6, KLK14, RCN3, VN1R96P, CAVIN1, MAP7D1, TUBB3,
SERPINE1, PHLDA2, SMTN, PLAU, DDR1, ARHGEF10, LCE3E, KRT16P6, RP11-340I6.6, IGFBP6, BASP1, B3GNT9, MTSS2, CLCA2, COL4A6, CDC42EP1, LCE1E, RP11-686D22.7, SIGLEC28P, TSPAN4, CAV2, PCDH1, CCDC85B, SLC16A3, POLR1HASP
